Ap1s1
Mus musculus, miEAA, NPInter mature

microRNAs (9):
- mmu-miR-1981-5p
- mmu-miR-3470a
- mmu-miR-501-3p
- mmu-miR-702-3p
- mmu-miR-684
- mmu-miR-770-3p
- mmu-miR-125b-2-3p
- mmu-miR-328-3p
- mmu-miR-1971
